# cardiac septum morphogenesis (GO:0060411)

Organism: Mus musculus
Source: miEAA, GO Annotations indirect mature

microRNAs (33):
mmu-miR-30e-5p, mmu-miR-466i-5p, mmu-miR-124-3p, mmu-miR-340-5p, mmu-miR-380-3p, mmu-miR-34a-3p, mmu-miR-34a-5p, mmu-miR-34b-5p, mmu-miR-145b, mmu-miR-30c-5p, mmu-miR-466k, mmu-miR-199b-3p, mmu-miR-139-5p, mmu-miR-466h-5p, mmu-miR-451a, mmu-miR-669m-5p, mmu-miR-34c-5p, mmu-miR-181a-5p, mmu-miR-466d-5p, mmu-let-7b-5p, mmu-miR-466n-5p, mmu-miR-146b-5p, mmu-miR-17-5p, mmu-miR-466l-5p, mmu-miR-146a-3p,
mmu-miR-466m-5p, mmu-miR-146a-5p, mmu-miR-466j, mmu-miR-16-5p, mmu-miR-30a-5p, mmu-miR-138-5p, mmu-miR-297a-5p, mmu-miR-200b-3p
